hsa-miR-30a
Homo sapiens, Harmonizome dataset TargetScan Predicted Conserved microRNA Targets

Link: http://www.targetscan.org/cgi-bin/targetscan/vert_70/targetscan.cgi?mirg=hsa-miR-30a
Set type: microRNA
Association: target gene-microRNA associations predicted using conserved miRNA seed sequences
Measurement: association by computational motif search

Genes (1338):
DLGAP1, UBE2J1, ADAM19, LRRC17, RAB22A, STK38L, ERICH3, TMEM181, MAP3K21, KLHL20, R3HDM1, COL25A1, NR4A2, PRDM1, CYRIA, PLEKHM3, PRPF40A, LMLN, STX2, LGI1, LMBR1, SOX9, SRSF7, IL1RAPL2, AUNIP,
BRD10, ZNF280B, SH3PXD2A, ANKHD1, OXR1, ANKRA2, VAT1L, CARF, EAF1, LHX8, HNRNPA3, FAM91A1, COL9A3, MAML1, EED, EPG5, BECN1, MKRN3, NAALADL2, KIAA1549, SEC22A, PGM3, GATM, NRG3, RHOB,
SDAD1, SCN8A, TTC8, SYNGR3, OTUD6B, STRIP1, PAAF1, ZBTB6, KLF10, ZBTB11, RAB15, CLIP4, FAP, GNPDA1, SLC12A6, DPY19L1, METAP2, RAB32, ZNF608, STK39, PDSS1, SMIM11, PDE7A, SCN9A, ABL1,
C3orf18, CLRN1, LRRC40, OMG, CSAD, SCN3A, ACTR3C, PTPN2, HNRNPUL2, ELMOD2, SGCB, GPR75-ASB3, C9orf72, RRAD, TENT5A, PPARGC1B, TENT2, OVOL1, SOCS3, POP1, ZNF197, RASA1, GLDC, SLC25A34, TAF4B,
SCN1A, VSTM4, BRD1, TMCC1, FZD3, SETD7, VKORC1L1, UBE2I, KLHL28, TTLL7, ZPBP2, ZSCAN29, HBS1L, GRIA2, EPB41, LEPR, IFNAR2, SEC23A, CTHRC1, JOSD1, GOLGA1, CADPS, CALCR, COL13A1, RUBCNL,
SLC7A10, ITGA4, CHST2, NUS1, CAMK2D, WDR44, PAWR, ZNRF1, EXTL2, MAN1A2, CHMP2B, CCNK, DDAH1, SNAI1, TENM3, GALR1, NT5E, PNKD, SNX8, KSR1, P4HA2, AKAP10, RCOR3, FOXD1, CCDC43,
ASB4, PAPOLB, USP48, UBN2, PFN2, IL1A, ACTC1, ALG9, ARHGEF6, KCNJ18, MIS12, MAP4K4, TOGARAM1, PPP4R4, DLL4, DBF4, RPS6KA2, SCN2A, YTHDC1, FAM43A, ASB3, PAPOLA, DDIT4, VPS13C, SYNCRIP,
DOCK7, LARGE1, AVL9, ATOSA, DACT1, ZNF644, GALNT7, NEFL, MAST4, CHD7, RFX6, RFTN2, SH3RF1, ANKRD17, CAT, MICOS10, CPNE8, PLPPR4, PPIL3, PGP, DESI2, ORC2, CYYR1, LIN28B, HIVEP1,
DPY19L3, KXD1, JAKMIP2, DNAJC13, FRZB, MBOAT1, SEC22C, STOX2, JPH4, TANK, XPR1, GMNC, SUV39H2, GLCCI1, CAMK4, CYB561, SEMA3A, NFATC3, SH2B3, SOCS1, MIGA2, ELOVL5, PTPDC1, PTPN13, GCNT2,
PCDH20, ITSN1, GABRB1, TIMP3, CEP76, REV1, RPRD1A, TFDP1, TMEM87A, MAP3K5, SPEN, KLHL24, CHL1, CCNE2, MBTPS2, TXNDC5, ZNF746, HLX, FHIP2A, RALGPS1, LRFN2, CDC37L1, RUNX2, SLC41A2, RASD1,
DIP2C, CD2AP, JARID2, SPHKAP, PPID, TMEFF1, SLC29A3, CTTNBP2NL, TBC1D10B, FBXO32, ESCO1, RAPGEF4, GALNT3, CCDC71L, MSANTD3-TMEFF1, ABI3BP, GNG10, DNAJC25-GNG10, UCP3, DOLPP1, WDR82, KDM3A, RNF157, RAB4B, CCDC120,
PICALM, RAB38, ARID1A, SAMD4A, WWP1, IP6K3, TWF1, MMD, NSG1, GALNT1, MPL, STOML1, GPR108, MINPP1, UBE2V2, EPC2, MZT1, LCLAT1, LRRC8D, PARP8, MBNL3, CARS1, MICAL1, CHORDC1, PIK3CD,
GAREM1, BDP1, PHTF2, BNC1, NDEL1, LYN, HERC3, PPP1R14C, CBX2, JAKMIP3, RHEBL1, TTBK1, PAFAH1B2, GRM5, TENM1, TMEM121, ERLIN1, VPS26B, SNTB2, YWHAZ, KMT2C, PPP3R1, SEPTIN7, GCLC, ABCC9,
S100PBP, PTPRK, NAGPA, ERRFI1, TOX, SLC35A5, INSIG2, ITGA6, IGF2R, UNC5C, ITGB3, CAPZA1, CBX3, SSR3, TASP1, PIP4K2A, RNF220, A1CF, FRMPD1, CAMK2N1, FOXG1, NEUROD1, ST8SIA4, FAM110B, SLC5A11,
C8orf44, TNKS, PON2, LOX, AP1B1, TNPO3, YPEL5, SLC38A7, NRP2, CYP24A1, CRACD, LIMCH1, BRWD3, MAT2A, ADGRA3, PSMD7, CEP350, RAB8A, SETD5, EVI5, TTPA, GUCY2C, SIRT1, LCORL, MARCHF6,
CCDC117, PIGA, PGCKA1, SCYL3, B4GALT6, MAGI2, SLC1A2, GRAMD2A, YPEL2, PRUNE2, CDCA7, LIN7C, BRWD1, FLVCR2, VAPA, TBC1D2B, CELSR3, PGM1, PPP1R12A, FAM81A, DGKZ, MLXIP, FGD6, BAHD1, STK17B,
RAB11A, STXBP1, KCNA4, SHOC2, GRB10, RECK, ADAM22, SNX10, CEP41, DGKD, RAB23, GFPT2, SLC30A4, TMEM26, ZCCHC2, RBM12, MYBL2, PIGX, ZMYND8, CHST1, LMBR1L, CSNK1G1, UBAC1, ZDHHC21, ADAM9,
RARG, RAP1B, EPDR1, ITPK1, IRS1, SOX13, GOLGA4, TMEM229A, RNMT, ARPC5, TIA1, FKBP3, FBXL14, RAPGEF2, MXRA5, NRIP1, SNX30, SNX33, JAK1, MFHAS1, PLXNC1, ARHGAP26, FNIP2, C1orf174, CHD1,
TUSC3, MFSD6, SNX6, EML4, RWDD4, PRICKLE1, SEMA6B, ADAMTS9, SLC6A9, STAC, LRRC8C, ZNF521, ADRA2A, SMAD2, NFAT5, HECW1, NEDD4L, ACAP2, GNAO1, VAMP3, ELL, RELL1, SCARA5, IRF4, CUL2,
ARID4A, STX17, SPCS3, DIP2B, RFX7, KCNJ12, FNDC3A, ZBTB39, ASCC3, LCOR, BIRC6, GPR26, GLCE, SON, SIX4, DNMT3A, GIGYF1, PTP4A1, IFNLR1, FAM133A, TPRG1L, UBE2G1, DORIP1, ACVR1, UBE3C,
HDAC5, ZNF704, PNN, SYPL1, NAP1L3, AGO3, GXYLT1, RAB7A, GRM3, SPAG9, CPSF6, UBE2F, KIAA0408, LRCH2, RIMBP2, NECAB1, GMEB2, RALGDS, MEX3B, DMXL2, TMEM170B, PIRT, ATG5, UBN1, CAPN5,
ZNF71, CALB2, NAA25, MAP3K12, SAMTOR, AP2A1, THAP12, MIA3, ZNF382, ARL6IP6, NRXN3, ESPN, CBLB, SOX12, ADAMTS3, ATP2B1, TRPA1, ANO4, ATRN, ITGA5, BCL2L11, MAP6, COMT, BCOR, CSNK1A1,
UBE2D3, REEP3, CALD1, GALNT2, NEFM, PPIP5K2, XPO1, BTBD10, C12orf76, AVEN, MARCHF8, MYH11, SNAPIN, LNPK, FHOD3, SORCS3, RARB, CNKSR2, ZNF22-AS1, HHIPL1, STAG2, RTN4R, TCIM, RCBTB1, SLC35D3,
SRGAP3, MAGI3, RAD9B, WDR7, WDR1, KRAS, VCF1, SACK1F, BNIP3L, AP3S1, ARID5B, HEPHL1, SLC35B4, PCGF5, PARP16, SNX1, MTDH, MIER3, MCF2L, TAOK1, CCNT2, PRRT2, USP2, SLC7A11, DLGAP4,
TTC28, DCX, BEAN1, KIF16B, CHKA, EEA1, PITPNB, ZFC3H1, MAST3, ZFAND5, B3GNT5, CACNB2, IER2, PITPNM2, PTGFRN, GDA, ATP2B2, LIFR, MARK1, AFAP1L2, RORA, RAVER2, PPP1R2, CLCC1, ZNF200,
SACS, BAZ2B, MIS18BP1, STARD3, MEIS2, ADGRL3, RGS2, TSPYL4, FAF2, RIOK3, SNX18, TET1, PER2, ATF1, SIK3, JAG2, SLC6A3, PKNOX2, MIER2, FANCF, STIMATE, BCL11B, NHLH2, MYO5A, BTBD7,
DCTN4, PCDH10, RFX2, ADRA1D, TCF7, NAPG, RGL1, ZBTB41, CRACDL, SUPT3H, TMOD2, PDCL, EDC3, SSX2IP, DEXI, PDCD10, LCP1, BRAP, SMAP1, GNAI2, INO80D, CCDC178, EPB41L5, SLC35F4, PROSER1,
HNRNPC, DLG5, TACC1, DCUN1D3, RAD23B, KLF13, LSM14B, RALGPS2, PRRG1, PPIL4, ARID4B, POGLUT1, CLOCK, GPCPD1, HERC2, ZCCHC10, EPB41L4B, AP4E1, LHX1, NECAP1, CELF4, SEMA6D, TDG, NCOA3, PHF20,
ANKS4B, PAG1, TNRC6A, SLC5A3, CCNY, SNX16, EML1, CCDC148, RNF169, SMARCD2, PLCXD3, SMARCA5, RUNX1, MINAR1, SLC25A36, GARRE1, RNF122, AMOTL2, TNXB, HDAC9, LIN28A, CECR2, EYA2, MAN1B1, KCNJ3,
SEPTIN8, SNX29, VAT1, FAM217B, FBXO28, DAGLA, POU4F2, TRAPPC14, YAF2, SLC22A5, PGM2L1, ATP2A2, RAPH1, SCAF4, EDEM3, IDH1, MYH10, CEACAM1, JADE3, ERMAP, SYN2, PDGFRB, TNIP1, TENT5C, MIB1,
ADRB1, CACHD1, USP15, DMD, UBE2D2, NEURL1B, LPGAT1, RNF7, GSKIP, DSTYK, PSD3, CCNJL, MNT, NKX2-2, MEX3D, PI4K2B, CBFB, FAM13C, NFIB, UNKL, FXR1, ARFGEF3, PSMD9, POLR1D, RASSF10,
LYST, ATAD2B, PSME3, THBS2, HOXA11, SH3KBP1, NOTCH1, SMAD1, TIMP2, NHS, REEP1, NTNG1, SBF1, SEC24A, CFL2, KLF11, OVOL2, SOCS6, STIM2, SLC6A15, RASL12, ATL2, RAP2C, SLC6A6, E2F3,
SSBP2, CPEB3, ARL15, VOPP1, CAMK2N2, PRCD, INTS2, IKZF2, ZFP36L2, NRBF2, MARCHF4, TRIQK, PITPNM3, CDC7, VIP, IDE, RAB3D, NADK, SEC61A2, BCL6, DHX40, HOXB8, RAP2B, PPP1R18, MIMS2,
DDX46, SLC9A4, SLC9A8, MVB12B, HTRA3, NPTXR, TRIM9, FZD2, COTL1, CELF5, CELF3, RCOR1, MBNL1, TBL1X, MEX3C, PPP3CB, BCL9, AZIN1, GTF2H1, UBE2R2, DENND1B, ZDHHC20, DCAF5, ARL4A, ADGRA2,
GNA13, APBA1, CCDC6, TBPL1, TULP4, ATP8B1, CA10, MTTP, ZCCHC4, TCP11L1, FIGN, ZSWIM5, FYB2, TMEM106B, SUCLG2, IFFO2, PTPN21, RASGRP3, POLR3G, HYCC1, GLUD1, TUBGCP3, ELFN2, MRPS25, FAM199X,
CIT, GABRA5, P4HA1, GRHL1, SIX1, SSBP3, NEDD4, SEL1L3, MFSD11, PDE5A, PIEZO2, LATS2, PPARGC1A, AHNAK, USP44, CEP85L, ACTN1, RGS6, SLC38A1, FBXO45, HELZ, NAV3, IRF2BP2, USP37, CTNND2,
PITX1, JDP2, TTC39A, YOD1, TMEM97, FRK, SATB1, PHF13, ABL2, ZNF264, IRS2, MID2, N4BP2, HCN1, CNTN4, USP45, PRR14L, HPS4, NID1, PCDH17, SBK1, SURF4, TMC7, BSN, KALRN,
HMGB3, TSPAN33, BDNF, PAX3, E2F7, SATB2, LRRC3, NAP1L1, CLCF1, TPM4, OSBPL8, NOD2, SERPINE1, ARAP2, SOX4, ZSWIM6, PPP3CA, NKAIN2, SPAST, MAB21L1, KPNA6, RABL6, IRX4, PGGT1B, C8orf44-SGK3,
SGK3, KREMEN1, ESRRG, STYX, FAM13A, PDP2, FOXO3, MATR3, ARK2C, TMTC3, PLAGL2, NR3C1, GJA1, TLCD4, CDH13, NEGR1, NCAM1, PLS1, B3GALNT2, ZBTB18, RANBP9, CNOT6, PELI1, RALGAPB, NFYB,
HOOK3, RAB39B, RBM15B, NKTR, ARHGEF3, RTKN2, MBNL2, FRMD6, HSPA5, GOT2, VAV3, AMOTL1, FBXO34, DOC2A, KCTD3, SETD1B, CEP44, SSH1, CDK12, PER3, ZNF711, PPFIA2, IER5, RASAL2, PUS10,
CHIC1, NPAS2, KCTD7, MFAP3L, PCGF3, GAN, PLPP5, PLEKHO2, PHIP, PHACTR2, IGF1, FBXL20, PCDH19, KIF3A, CERS6, LDLR, ABCD2, MAFG, MTX3, CPEB2, KATNBL1, DTNA, SFXN1, GZF1, NHSL3,
NREP, HIPK2, ARMH3, PHETA1, KPNA3, PRKAR1A, GPT2, ZFYVE26, ZNF518A, TRIL, PLEKHA7, PBRM1, RNF170, ZBED4, KCTD5, PLCG1, WIPF3, PPM1E, RAI14, SOS1, TRERF1, RASGEF1A, ARL10, TRIM23, PIK3R2,
SSH2, SLC44A5, RNF44, HLF, ME1, ING5, SIDT2, TLL2, VANGL1, WASHC4, SLC39A11, CHD9, JUNB, SEC23IP, MIDEAS, MARCKS, ACTR1A, RANBP10, NALF1, NOVA1, UBE2O, SUSD6, NCOR2, PEX3, TAB3,
PLCB4, SLC12A5, C19orf12, CRCP, SLC25A30, ERG, CNGB3, RASSF4, ATP8B2, TNRC6C, ZNF652, OSTM1, SLC22A23, FYCO1, SPTLC2, ADAMTS14, ERC2, WWTR1, EFNA3, CACNA1D, ZEB2, ARID3A, ELAVL3, EOGT, SEZ6L,
ALPK3, MAU2, SGMS2, UST, ATXN1, KHNYN, NCALD, STX16, RFFL, CHFR, PTBP3, RUNDC3B, KMT2D, ZBTB10, ZNF770, UNC5D, SIAH2, FUT4, NRG2, EPHB2, IL2RA, TRDN, MAL, SEC62, CEP170B,
ZBTB7A, DPYSL2, CHD5, MOV10, MBD6, BEND4, PDSS2, SPTY2D1, AP3M1, CMTM4, FRS2, DLG2, EFR3A, STK35, GOSR2, PPTC7, DIPK2A, PABPC1L2B, PABPC1L2A, TSPAN2, NTM, CACNA1C, ZDHHC17, YTHDF3, SLC36A1,
DLGAP2, CAMTA1, RIMS1, ARL4C, ADAM12, SAP30BP, EIF5A2, EVI5L, MAP3K1, PLXNA1, GID4, TRAM2, CABLES2, NUAK1, GRHL2, PROM1, NFIA, B3GAT1, NUCKS1, ZYG11B, SAMD8, COPS7B, EDNRA, SOBP, NR2F2,
DENND5B, ELMO1, MAF, CERT1, BEND3, VAV2, CRKL, FAM168B, ZNF148, ERAP1, MAP3K2, CILK1, LARP1, KDM6B, FOXA1, TNRC6B, ZCCHC14, KIF3C, PHC3, CALML4, TSC1, RPRD2, LRRC58, SLC16A14, ADO,
STXBP5, WIPF1, LRP6, LYSMD3, FNDC3B, TENT4B, GLI2, DENND11, SLC35F1, NOL4L, ELL2, CORO2A, FBXL17, BACH1, UBE2K, PRTG, FAM131B, NR3C2, TMEM192, RLIM, MRTFB, CAMKK2, AFF3, MCTS1, PIP4K2B,
TRPM7, TMEM121B, ZSCAN22, ADAM11, BCL2, IPMK, GDNF, ADRA2B, SLC38A2, EGR3, CSRNP3, EBF3, EPN2, ADAMTS6, MTCL2, HIC2, GIGYF2, CTDSPL2, AFF4, FLVCR1, BMP7, HYCC2, ATP8A1, CCPG1, NR5A2,
FOXP4, WNK3, PLXNA2, SDK2, PPP1R9A, WBP1L, MAP3K13, PALM2AKAP2, DSEL, ENAH, IGF1R, RBFOX1, PEAK1, TP53INP1, NUFIP2, NCS1, KMT2A, GPR180, AMER1, DCP2, KLF9, LPP, CNTN2, ELK4, DRP2,
NF1, ADAMTS5, SNX27, FAM124A, ILDR2, TMEM135, B4GALT5, TNPO1, HTT, BBX, CPEB4, SLC7A6, SLC4A7, TEAD1, ONECUT2, FRMD4A, CALU, NRK, NSD1, SLC39A10, STC1, HCFC2, USP47, RAB27B, LHFPL2,
MYSM1, HIPK1, CYLD, SEPTIN3, CCDC97, SEC14L2, SP4, GRIN2A, LARP4, BCL11A, PDE4D, NACC2, ZNF831, ANKRD52, CLN8, TRAF3, ZNF507, C21orf91, SCAMP1, CADM2, ZCCHC24, WNT7B, AGO1, DCP1A, MARCHF3,
MICAL3, BNC2, OTULIN, KCNN3, TADA2B, WDR26, STX6, MDM4, BACH2, SENP5, QKI, MECP2, VASH1
